Organism: Danio rerio
Source: Gene Ontology annotations
Aspect: biological process
Evidence codes: IMP mutant phenotype

Genes annotated directly (1):
- tmbim4 (transmembrane BAX inhibitor motif containing 4): acts upstream of or within, IMP PMID:33714789

GO term: regulation of autophagic cell death
Any process that modulates the frequency, rate or extent of autophagic cell death.
Identifier: GO:1904092
Synonyms: regulation of programmed cell death by macroautophagy
Parent terms: is a regulation of programmed cell death
Regulates: regulates autophagic cell death
